Relations of Homo sapiens NOS1 in MSigDB transcription factor motif sets, through Pathway Commons

NOS1 has its expression controlled by ALX1; CRX; E4F1; EN1; ETS2; GATA4; HMGA1; IRF7; MAZ; NFIL3; POU2F1; RFX1; STAT6; TCF3; TLX2; TRAF4.